Transcription factor: mdl-1 (Mad-like protein 1)
Organism: Caenorhabditis elegans
Source: TFLink, small- and large-scale evidence

Targets (1827):
dyn-1, hrpr-1, eif-3.B, twk-13, ccr-4, pri-2, nrde-2, ncs-2, atg-9, nucb-1, twk-25, nas-10, piga-1, pdi-6, aakb-2, ran-5, ador-1, sin-3, aco-2, chst-1, sec-15, imb-2, cpz-2, trap-2, alfa-1,
ragc-1, rpl-31, spe-39, tag-96, haf-3, lsy-2, icd-1, lin-39, snfc-5, trm-2A, rbc-2, mrpl-9, cec-5, phf-34, apm-1, lin-25, rps-15, hmg-1.2, tag-131, eif-3.E, aipl-1, wdr-5.3, npp-10, cct-5, try-3,
zip-4, pptr-1, dhhc-7, ric-3, usp-33, elo-2, lfe-2, rack-1, rps-23, mars-1, larp-1, tbc-1, cpr-1, cul-3, sri-38, cdk-7, hil-7, pcrg-1, prpf-4, ubc-12, hinf-1, sup-1, unc-112, fbxa-63, mrpl-49,
clec-78, ipla-6, shc-1, rps-29, glit-1, jmjd-1.2, crt-1, nhr-180, col-71, pcn-1, abcf-2, mma-1, cap-1, rpl-13, dnsn-1, vps-33.1, skr-19, sec-3, mrps-16, nex-2, his-72, snr-4, sir-2.2, aqp-9, farl-11,
asd-1, spe-48, par-5, lin-40, acy-1, ppfr-1, ife-3, unc-51, snx-3, kle-2, atm-1, pmt-2, pbs-1, sut-2, abhd-3.2, rsp-5, wee-1.3, icd-2, let-70, acy-3, kat-1, szy-20, oaz-1, nhx-2, gly-12,
mml-1, ile-2, mrp-2, dhhc-10, mdt-26, misc-1, mcm-7, hpo-18, eea-1, dcn-1, mdt-18, tbc-6, pitr-1, spr-2, ift-81, ubc-6, rpl-26, hsr-9, fbxb-58, figl-1, bcmo-2, cest-24, act-5, cytb-5.1, sec-12,
hum-2, rde-4, madf-9, larp-5, rund-1, pde-4, tsn-1, glr-3, cept-1, tre-1, ech-2, cpf-1, pig-1, set-16, act-3, gcy-33, gst-33, mig-38, lmd-1, ftt-2, rpoa-1, fat-4, ubc-21, rpc-1, rpl-11.2,
sri-5, rps-6, pes-5, vgln-1, aagr-2, lact-9, smgl-2, lipl-5, atat-2, jtr-1, best-1, atg-16.1, ttb-1, twk-5, cebp-1, cct-8, sec-16A.2, gsp-2, emb-1, lst-5, ymel-1, cyp-33C6, meg-3, rsd-3, nhr-255,
copd-1, ctf-4, egg-5, mics-1, mdh-2, hyl-2, fmo-4, akap-17A, vps-45, scd-1, rab-5, nhr-79, sec-61.B, fkb-2, rps-26, ztf-27, kel-1, unc-18, vps-51, daf-18, unc-60, usp-48, asah-1, ung-1, idhg-2,
nhr-42, cogc-2, ima-2, slrp-1, ubr-5, hex-3, rps-15A, gpa-1, mdt-6, ins-39, sft-4, cyl-1, sftd-3, swp-1, atgp-1, gob-1, rpb-7, mif-3, col-160, exos-8, snu-66, rde-2, immp-1, mrpl-13, dhhc-1,
col-63, cyc-2.1, nhr-104, npp-9, gyf-1, natb-1, tig-2, mep-1, spds-1, spe-46, cept-2, dnj-7, lec-1, col-185, dbt-1, nape-1, lpd-6, pat-10, pqn-53, mig-22, aars-2, sre-1, nap-1, serp-1.2, arid-1,
cogc-3, scpl-3, pix-1, hrpf-1, rps-4, metl-1, cccp-1, fbp-1, nhr-121, amt-4, W01C8.5, cox-10, sec-61.A, cyp-33C9, timm-23, cyp-33A1, dpy-22, pals-22, tmed-1, calm-1, rskn-2, rpl-29, rbx-1, klf-1, srh-16,
praf-3, nac-1, acs-1, gmeb-1, rpb-12, taf-12, aip-1, dnj-12, mef-2, algn-6, rps-20, adh-1, dhs-28, pabp-2, cri-1, cyp-33C7, mab-10, npp-3, nhr-3, elb-1, nhr-1, asb-2, eif-2Bgamma, rps-11, lpd-9,
mrps-25, chup-1, srx-21, dnj-28, tasp-1, sph-1, rps-21, har-1, mek-5, clec-72, swsn-6, aqp-2, inx-12, pcm-1, reps-1, nhr-202, unc-23, dli-1, rbm-39, hmgs-1, fbxa-76, ttr-45, cox-5B, cfim-1, athp-1,
clu-1, abhd-12, mdt-22, mop-25.1, dpf-3, rskn-1, alh-3, gst-1, sip-1, trm-1, rme-4, cls-3, mrpl-17, ints-2, eel-1, sup-26, cest-5.1, suox-1, lin-59, ctl-3, zipt-9, pck-1, rpl-10L, mpdu-1, spat-1,
cdap-2, mrt-2, pqn-80, cul-4, gut-2, lec-2, atx-2, grld-1, nxt-1, che-10, gst-19, kin-20, mai-1, taf-6.2, cdo-1, btbd-10, lsm-1, ppm-1.A, sek-3, tomm-20, top-2, mdt-8, uba-2, fbxa-25, srh-269,
gsa-1, pqn-20, pyk-2, sdz-1, ceclc-5, epg-7, acs-13, aagr-1, nhr-68, ulp-4, scc-1, aps-3, comt-2, hmbx-1, pas-5, pah-1, hach-1, spd-5, dlk-1, calu-1, hxk-2, mpc-1, islo-1, aakb-1, cyn-8,
umps-1, mai-2, nhr-213, lin-42, rab-11.1, evl-14, zfp-1, enpl-1, glr-6, lpin-1, ints-4, vha-8, pdr-1, npp-8, rpl-18, rhy-1, acs-14, aqp-10, dhs-25, cpg-3, hxk-3, rpb-10, lit-1, slc-25A21, got-1.2,
cyp-13A5, let-526, rpl-19, acox-1.1, wip-1, psf-1, sgca-1, rad-54.L2, tlk-1, fmo-5, clsp-1, hlh-11, unc-36, ipp-5, tag-281, acs-2, copz-1, ldh-1, wve-1, sdz-35, ptrn-1, ran-3, tag-343, cnb-1, ajm-1,
ptl-1, nhr-85, pdhk-2, tgn-38, ogt-1, prp-8, pus-1, tsp-21, dhp-1, nhr-14, nhr-228, utx-1, acs-11, rbm-26, cku-80, arrd-22, moag-4, cdc-14, cav-2, pgph-3, pinn-1, pek-1, glo-4, mdl-1, tmbi-4,
dscc-1, met-1, mrps-21, phb-1, vps-32.1, ptr-6, str-176, rab-18, mif-2, kin-29, mak-2, ckb-4, rbr-2, gbh-1, cnk-1, cdl-1, rpl-36, pro-1, crh-1, sel-10, agt-2, cox-4, lgg-2, wdr-23, eif-3.H,
mrpl-40, rpl-7A, pqn-21, epg-4, molo-1, tlp-1, nhr-206, gst-20, unc-119, tba-2, ttc-4, sptl-3, emr-1, etr-1, gly-13, wwp-1, gmps-1, sgt-1, hpo-34, fkh-7, crml-1, kbp-4, ntl-11, zip-3, swsn-1,
rbm-5, ubq-2, gei-4, tag-124, dpy-10, zip-1, ttc-37, lido-7, nbet-1, mec-17, ufbp-1, unc-49, aagr-3, trpp-10, cup-14, alh-9, pck-2, epc-1, aps-2, idha-1, upb-1, tbc-18, srz-62, FKBP-2, hsp-1,
ubc-22, smd-1, cdk-2, epn-1, ucr-2.1, ssb-1, ztf-9, vem-1, riok-1, ints-9, coa-7, arrd-19, gcst-1, ddo-2, spc-1, cnnm-2, tbb-1, ccch-3, tdo-2, vbh-1, nol-58, sta-1, cdc-6, nhr-291, coel-1,
col-72, srv-1, ugt-26, enu-3.1, pry-1, saeg-1, mec-10, rpl-6, abts-1, vha-13, pnk-1, tbb-2, cls-2, folt-1, rpl-3, sqv-3, sup-35, rab-7, rfc-4, alg-2, rps-25, ttll-5, sco-1, mrpl-37, gst-42,
tag-123, asg-2, dnj-19, sfxn-2, sym-3, cpg-8, sqv-6, C51G7.5, nhr-177, nspc-17, nhr-178, math-33, lmd-2, sqv-8, cdk-5, eif-2Bbeta, knl-3, cyn-10, ndc-80, nhx-5, trap-1, npp-23, nlp-27, slcr-46.3, cyn-1,
hsp-6, fcho-1, gst-28, mcm-4, dhhc-9, sym-4, cox-6A, nhr-71, memb-1, pafo-1, usp-3, lbp-9, nhr-78, jun-1, copa-1, oga-1, lis-1, ska-3, rpl-32, lfi-1, ztf-3, mrg-1, rbf-1, fat-3, ddp-1,
fbxc-23, ubxn-6, thoc-5, rgs-6, stam-1, vps-37, egl-4, spcs-2, prp-31, fkb-6, jnk-1, dad-1, rpl-21, snx-1, nfya-1, hecd-1, mekk-3, hrpa-1, tag-340, rpl-5, sas-6, attf-2, exo-1, rsp-6, tram-1,
ckc-1, trap-3, pdi-3, eor-2, mes-6, lsm-7, clec-265, ifbp-1, ire-1, scl-2, sec-61.G, swt-1, sma-2, mrpl-23, nhr-184, pmk-2, dus-2, ric-19, mrp-3, sys-1, mtl-1, cpt-4, mxl-3, hrpu-2, lgg-3,
bca-1, lrk-1, cct-7, atg-16.2, gpd-2, thoc-7, tbc-11, unc-94, lin-38, fan-1, acin-1, erp-44.1, emb-5, prx-19, nol-56, cyn-3, myrf-1, perm-3, rpa-2, rbm-3.2, nmad-1, his-24, inx-13, unc-76, urm-1,
ntl-2.1, hpr-9, egl-21, nhr-122, alg-5, jmjd-4, symk-1, sor-3, tftc-1, nac-3, lipl-2, zyg-9, pph-4.1, let-607, znf-207, spr-1, lbp-2, ahsa-1, hars-1, tatn-1, gbh-2, skr-16, ivns-1, cbp-1, maco-1,
nrde-4, ubxn-3, aars-1, timm-17B.1, asic-2, hrg-1, pfd-3, tap-1, nfki-1, swt-4, acdh-7, plin-1, lin-9, cdkr-3, dnj-11, tkt-1, rab-1, tag-342, sdc-2, eif-3.J, pcca-1, rpn-9, gap-3, attf-3, tag-325,
unc-115, ucr-1, rad-54.L, unc-37, pde-2, lsm-5, rpn-7, ipla-3, gfat-1, nrd-1, rpl-36A, nduf-2.2, klp-18, phb-2, cgt-3, tin-9.1, rpl-15, mdt-19, mppb-1, gst-43, snpc-4, spas-1, mlk-1, rpsa-1, rpl-12,
hbl-1, his-3, his-48, xbp-1, rpl-39, pde-6, egl-9, rbm-3.1, srr-10, nhr-21, flp-23, hpo-11, bigr-1, lin-35, gta-1, rpl-11.1, snr-3, par-2, phm-2, scyl-1, eef-1B.1, tag-322, zip-2, set-21, atad-3,
vpr-1, rae-1, hpo-9, alg-1, pld-1, smg-1, clec-150, cyp-13A2, atp-1, mrpl-18, ekl-4, rps-27, exc-15, ztf-13, rpl-22, mbk-2, nhr-35, tin-9.2, chmp-7, zwl-1, mdt-1.2, nep-26, ubq-1, rbg-3, snr-1,
ugt-49, rpn-5, wrm-1, dgk-2, eif-1.A, ags-3, atg-13, rgef-1, mrpl-15, zip-9, npp-18, mans-3, pqn-51, sax-7, nhr-119, asm-2, btf-1, rpt-6, nhr-48, gst-44, miz-1, ret-1, prcc-1, pyp-1, his-4,
ocrl-1, sas-4, maph-1.1, egl-27, alh-13, pfs-2, bmy-1, ssu-2, rpl-14, nmat-2, hyls-1, mcp-1, rbm-12, moe-3, smu-2, alh-8, ekl-5, set-26, rbm-25, xpo-1, pap-1, eef-1A.1, tsp-12, lys-4, fbxa-72,
ugtp-1, rpl-8, fbxa-134, zyg-1, snt-4, dnc-1, mex-1, nhr-19, atfs-1, tyr-3, aqp-1, lin-46, xnd-1, pms-2, hint-3, algn-5, ttc-7, cyc-1, clec-115, lpd-7, ltah-1.2, romo-1, nhr-137, smk-1, abi-1,
rnh-2, tag-30, spat-3, acs-19, pqn-87, sup-17, daf-3, nhr-193, cpf-2, paa-1, rbg-1, rps-19, hmg-20, rnf-1, nhl-3, atg-3, copb-2, sop-2, ced-5, mca-1, zak-1, clec-67, atg-18, cpna-3, fkh-9,
rsp-3, tpa-1, hrpk-1, npp-20, rps-27A, isw-1, npp-13, syx-5, vha-12, adm-4, rib-2, madf-11, mrpl-47, nhr-256, cdr-6, tat-4, ergi-3, nhr-66, npr-23, prp-19, arle-14, daf-1, cdc-48.1, tag-52, crn-1,
metr-1, hil-2, clip-1, daf-15, rps-10, scc-2, lgg-1, pisy-1, unc-116, mdf-2, lin-28, cct-1, taf-10, cdk-11.2, rpl-28, ran-1, lin-5, cal-5, ears-2, prx-6, mel-26, hacd-1, hel-1, pqn-39, algn-14,
cdd-1, nol-6, atg-2, hif-1, nipa-1, ceh-38, cyn-5, nlp-34, lem-4, fmo-2, sftb-1, agl-1, pdi-2, kars-1, prdx-2, pvf-1, akt-2, rpl-7, nhr-97, idh-2, ifet-1, gsy-1, mpz-3, hda-6, rpt-4,
pho-11, nifk-1, mrpl-28, lex-1, rpn-11, sod-1, dnj-1, ubh-4, daf-22, slc-25A29, rpl-34, gdh-1, nlt-1, cdk-9, selt-1.1, cisd-1, jph-1, nhr-142, snap-1, syf-2, clec-126, eif-2Bepsilon, rom-4, eas-1, vnut-1,
pkg-2, orc-5, spat-2, lin-15B, swsn-3, nhl-2, tent-5, acly-1, rab-8, hum-5, dcs-1, calf-1, dpyd-1, nhr-133, rgs-1, unc-43, hsp-12.6, tctn-1, usp-14, act-2, brc-1, lst-6, fbxa-3, immt-1, supr-1,
asm-3, cnp-3, tag-180, tag-294, tag-65, ipla-7, vab-10, hlh-30, fust-1, bath-38, ets-4, gcc-1, atgl-1, pdhb-1, snrp-40.1, mut-15, pals-31, srh-89, hat-1, pbs-7, skn-1, ubc-25, nhr-25, dpy-27, ani-1,
hrpu-1, uggt-1, zyx-1, taf-4, ttr-41, srp-7, cgh-1, sur-2, mccc-1, gcn-1, rsp-1, chaf-2, sea-2, egl-30, ndx-6, clic-1, mat-1, fbxc-29, tufm-1, rfip-1, ppm-1.H, nhr-80, alh-6, patr-1, cct-6,
chat-1, rpl-17, ufd-3, rbm-7, rbd-1, dot-1.1, ruvb-2, hsp-90, sly-1, col-2, rbc-1, zfp-3, nra-2, dhs-18, puf-9, ceh-83, prmt-1, lec-9, eif-3.C, lin-13, acl-1, klp-11, tax-6, cpi-2, srh-2,
npp-14, nurf-1, arrd-18, unc-132, cyk-4, lin-66, fbxc-19, bcat-1, fbxa-24, lin-29, crh-2, rpac-19, mbk-1, hsp-110, eat-16, dnj-14, cJTB-like, baf-1, aex-4, smu-1, nhr-84, icln-1, rga-1, nos-3, prmt-5,
mob-3, sam-4, frg-1, taap-1, maea-1, lin-53, chch-3, cbl-1, nhr-58, obr-4, npp-1, mak-1, irx-1, nhr-47, lnp-1, tnt-2, cts-1, fce-2, mrck-1, rpl-10a, irld-6, tyr-1, tos-1, imp-3, nop-1,
nadk-2, pqn-70, ccch-1, rps-18, nspe-8, aps-1, rpl-4, cap-2, sop-3, ipla-1, ant-1.1, atp-5, mom-1, vha-9, apb-1, trxr-1, plrg-1, epg-9, eif-3.D, suco-1, ssp-9, mocs-1, idhb-1, mboa-3, srbc-79,
smc-6, wht-7, ima-1, arf-1, natc-1, ife-2, sms-2, panl-3, dhs-9, fcd-2, tfg-1, mif-4, rpl-41.2, cogc-8, gstk-1, gpdh-1, chil-24, xbx-6, frm-10, kin-1, sec-24.1, dhhc-14, rps-28, klf-3, smg-8,
smo-1, vdac-1, alh-4, bli-6, ttc-36, jhdm-1, ahcy-1, snf-10, eef-1G, csb-1, fbxa-90, nhr-60, wah-1, lin-23, acs-17, bra-1, dvc-1, imb-1, srpa-72, acs-4, rps-3A, tbc-14, myrf-2, nlp-29, fbxa-77,
sod-2, nas-29, unc-84, gid-8, kin-3, bet-2, rde-3, lmp-1, gstk-2, fnta-1, ntl-2.2, tim-1, pdi-1, erh-1, rpb-11, calu-2, ska-1, aakg-4, rme-1, wapl-1, nipi-3, nhr-135, adt-2, ubc-7, cox-14,
unc-40, sem-5, sbt-1, ufd-2, ppm-2, rsr-1, ubr-4, epg-6, dnj-13, mdh-1, coa-4, msra-1, dod-21, acl-6, cab-1, pcaf-1, rbg-2, alh-5, aakg-5, lin-49, vha-16, gfi-3, act-1, dnj-20, twf-2,
eat-17, nhr-13, clh-5, plp-2, isp-1, snx-13, act-4, nhr-31, ppk-3, snt-2, akap-1, mrps-17, his-1, hst-2, sld-2, ran-4, gln-3, rpl-35A, lev-9, mrps-7, ekl-1, ints-1, rpl-23, otub-2, unc-85,
ccz-1, ucr-2.2, col-166, gpcp-1, rpl-9, rsu-1, cyp-13A1, ceh-99, cpt-2, gba-1, mask-1, rga-8, ippk-1, rad-51, mtm-3, ash-2, cpna-5, dnj-5, mdf-1, dpy-23, eif-2gamma, iff-2, toca-1, nstp-8, sma-10,
kvs-3, vha-1, ari-1.1, grk-1, hphd-1, chd-7, nola-3, ntl-3, gcl-1, mif-1, tir-1, seip-1, unc-33, endu-2, manf-1, tmed-10, nhr-32, unc-14, kbp-3, mes-2, ztf-7, spp-18, nhr-57, spp-3, rpl-18A,
pqn-59, txdc-9, dna-2, eaf-1, snb-1, gss-1, ndk-1, fib-1, gst-13, sdha-1, rocf-1, ikke-1, gbf-1, sucl-1, ppgn-1, atf-2, pifk-1B, ain-1, egl-3, cdgs-1, pfd-6, chk-1, micu-1, gpc-2, simr-1,
mrpl-35, arf-5, mig-5, paqr-2, copg-1, sqd-1, htz-1, klc-1, gex-3, din-1, plpp-1.3, atg9, epg-5, ech-1.2, pkc-3, acdh-9, alh-1, rcor-1, tub-2, vps-4, xdh-1, imp-2, ksr-2, allo-1, fahd-1,
uggt-2, serp-1.1, aex-3, apa-2, eef-1B.2, uev-1, ent-2, fipr-17, nhr-87, mrpl-55, his-2, sur-5, rsp-8, nsf-1, cyn-4, lin-7, ift-43, csc-1, atf-4, rpl-35, cox-6C, aka-1, pfd-1, fic-1, mrpl-45,
marc-6, ugt-20, mpz-5, acs-7, alh-12, cyp-29A2, cyp-13A8, scav-3, lmd-3, rpt-2, mbf-1, letm-1, hsp-3, duxl-1, nhr-10, atf-7, nono-1, bath-42, aha-1, ptr-24, unc-108, hsp-60, hmg-6, rab-3, coq-3,
flcn-1, hst-6, cpr-4, clpp-1, ints-11, vha-15, ubql-1, gpap-1, rsp-2, mnk-1, rps-13, icl-1, pola-1, smc-5, bath-36, apt-9, C51G7.1, vps-60, drap-1, nhr-114, ify-1, oatr-1, wrt-3, mrpl-12, egl-44,
sax-1, daf-10, pmt-1, ced-9, vps-36, gas-1, srh-76, pals-2, rpl-24, fbxb-85, srw-145, rnf-121, unk-1, srh-17, spp-5, rps-3, bath-44, efl-1, nuo-1, eef-2, srv-7, fkb-1, pbrm-1, nhr-34, aat-3,
mev-1, pqn-71, zyg-11, daf-16, dgat-2, pash-1, tbg-1, nfx-1, slc-36.4, SRP54, gst-27, sec-23, cnt-1, nkb-3, atf-6, trr-1, ddx-15, uvs-1, spp-8, chc-1, unc-32, rheb-1, taf-3, cyb-1, rps-17,
sfxn-1.5, hmg-1.1, mca-2, mltn-1, let-721, spk-1, arp-1, aak-2, mcrs-1, daf-19, lea-1, pcmd-1, rps-8, cpsf-1, tag-280, dld-1, cup-2, dct-16, nlp-31, rrf-2, saeg-2, dyf-1, rde-8, rpn-3, czw-1,
mog-4, ceh-39, taf-11.3, nfyc-1, utp-20, polh-1, rsl-24D1, str-60, nspa-9, dhs-30, nhr-237, slc-25A37, smr-1, atp-2, cyp-37B1, rfp-1, spn-4, cah-3, mek-1, edc-4, pqn-27, ego-2, vig-1, try-5, lin-45,
unc-1, usp-39, ptr-15, paqr-1, snr-6, nxf-1, nol-10, gcy-11, adr-1, tra-1, evl-18, app-1, fars-1, coa-3, lntl-1, sar-1, mtx-1, ghi-1, rpn-13, dhs-13, aly-2, mab-3, rilp-1, fipp-1, kel-3,
tin-13, cpr-3, nhr-49, npp-6, set-4, num-1, clec-143, smp-2, bed-1, smcl-1, pde-12, mtss-1, wht-3, adm-2, pyr-1, exos-4.1, mre-11, fubl-2, cyn-7, ssup-72, zoo-1, cox-5A, cmk-1, gpa-7, malt-1,
pept-1, gtsf-1, trpp-9, gpa-9, slc-25A42, gst-5, osm-11, dnj-9, sas-5, dpm-3, rgs-5, sti-1, hmgr-1, gtbp-1, lron-10, cox-6B, pghm-1, arp-11, acer-1, pcf-11, arf-6, tag-77, hrpf-2, nhr-56, fah-1,
slc-17.6, erfa-3, pat-4, gna-1, maa-1, ras-2, rps-12, fau-1, ddx-17, knl-2, dnj-22, col-38, lec-4, cel-1, idh-1, twk-43, dmd-6, dlc-1, nhr-50, dif-1, tag-353, tom-1, pho-9, ipla-2, unc-16,
iscu-1, agef-1, sdc-1, sptf-3, imb-3, mcd-1, uri-1, pbs-3, vang-1, tmem-107, nnt-1, lin-14, lmtr-3, ubc-3, ant-1.2, hmit-1.3, hmg-11, clec-104, piit-1, srpa-68, enol-1, rps-24, wts-1, did-2, rpt-1,
rab-14, cyd-1, dod-20, epg-8, cash-1, oac-14, ubxn-2, npp-7, hgo-1, cye-1, gpx-5, rpl-37A, dyf-3, peb-1, dsh-2, syd-2, pnp-1, ugt-64, bag-1, lig-4, col-149, pab-2, rpl-38, cln-3.3, drr-2,
coh-1, fbxa-222, sre-23, isy-1, mtcu-2, ipgm-1, fipr-21, rps-14, ivd-1, tps-2, hpr-17, rps-9, bir-1, cyk-3, col-117, npp-12, fum-1, vps-25, nkat-3, atp-3, knl-1, rsp-7, mrps-31, ast-1, pccb-1,
sma-9, lin-54
